Compounds and their targets, Probes & Drugs
Organism: Homo sapiens

WAY-323478: POS-1 (biochemical pActivity 4.17); MEX-5 (biochemical pActivity 5.16)
WAY-616211: POS-1 (biochemical pActivity 4.55); MEX-5 (biochemical pActivity 4.31)
PD231325: POS-1 (biochemical pActivity 4.67); GAA (biochemical pActivity 5.35); MEX-5 (biochemical pActivity 5.29)
(-)-MDL 105725: POS-1 (biochemical pActivity 4.86); MEX-5 (biochemical pActivity 4.85)
Braco-19: POT1 (biochemical pActivity 4.2); TERT (biochemical pActivity 6.94; cellular pActivity 7.02)
PD194907: PP1AB (inhibitor; covalent)
PD020787: PPARA (activator; covalent); PPARG (activator; covalent)
alpha-Hydroxylinoleic acid: PPARA (agonist); PPARD (agonist); PPARG (agonist)
ISOFLAVONE: PPARA (agonist); PPARG (agonist)
TESAGLITAZAR: PPARA (agonist, modulator; biochemical pActivity 5.92; cellular pActivity 5.71; drug target); PPARG (modulator; biochemical pActivity 6.3; cellular pActivity 6.3)
MURAGLITAZAR: PPARA (agonist, modulator; biochemical pActivity 6.55; cellular pActivity 6.52; drug target); PPARG (modulator; biochemical pActivity 6.92; cellular pActivity 7.43)
IMIGLITAZAR: PPARA (agonist, modulator; biochemical pActivity 7.17; cellular pActivity 8.2; drug target); PPARG (modulator; cellular pActivity 8.4)
pristanic acid: PPARA (agonist; biochemical pActivity 4.4)
AD-5061: PPARA (agonist; biochemical pActivity 5.6); PPARG (agonist; biochemical pActivity 7.7; cellular pActivity 8.5)
REGLITAZAR: PPARA (agonist; biochemical pActivity 5.72); PPARG (agonist; biochemical pActivity 7.1)
Lanifibranor: PPARA (agonist; biochemical pActivity 5.81; cellular pActivity 5.65); PPARD (agonist; biochemical pActivity 6.06; cellular pActivity 6.05); PPARG (agonist; biochemical pActivity 6.69; cellular pActivity 6.68)
INDEGLITAZAR: PPARA (agonist; biochemical pActivity 5.94); PPARD (agonist; biochemical pActivity 6.03); PPARG (agonist; biochemical pActivity 5.99)
EDAGLITAZONE: PPARA (agonist; biochemical pActivity 5.98); PPARG (agonist, modulator; biochemical pActivity 7.45)
ragaglitazar: PPARA (agonist; biochemical pActivity 6.0; cellular pActivity 5.5); PPARG (agonist; biochemical pActivity 7.03; cellular pActivity 6.23)
lobeglitazone: PPARA (agonist; biochemical pActivity 6.2); PPARG (activator; biochemical pActivity 7.75; cellular pActivity 8.52)
FARGLITAZAR: PPARA (agonist; biochemical pActivity 6.35; cellular pActivity 6.42); PPARD (biochemical pActivity 5.92); PPARG (modulator, agonist, partial agonist; biochemical pActivity 7.47; cellular pActivity 9.22; drug target)
LY-465608: PPARA (agonist; biochemical pActivity 6.8); PPARG (agonist; biochemical pActivity 6.26)
PD045496: PPARA (agonist; biochemical pActivity 7.0)
AZD4619: PPARA (agonist; biochemical pActivity 7.1)
KRP-297: PPARA (agonist; biochemical pActivity 7.22; cellular pActivity 6.1); PPARG (agonist; biochemical pActivity 6.49; cellular pActivity 6.05); PPARD (biochemical pActivity 5.04)
CP 775146: PPARA (agonist; biochemical pActivity 7.3; cellular pActivity 7.3)
ALEGLITAZAR: PPARA (agonist; biochemical pActivity 7.3; cellular pActivity 7.42; drug target); PPARD (biochemical pActivity 7.28); PPARG (agonist; cellular pActivity 7.7)
LY-518674: PPARA (agonist; biochemical pActivity 7.6; drug target); PPARD (biochemical pActivity 5.42); PPARG (biochemical pActivity 5.19)
CP-778875: PPARA (agonist; drug target)
SODELGLITAZAR: PPARA (agonist; drug target); PPARD (agonist; drug target); PPARG (agonist; drug target)
G3335: PPARA (biochemical pActivity 4.08); PPARG (biochemical pActivity 5.06)
NSC40306: PPARA (biochemical pActivity 4.28; cellular pActivity 4.6); RORC (biochemical pActivity 4.45)
BVT-142: PPARA (biochemical pActivity 4.52; cellular pActivity 5.02); PPARG (biochemical pActivity 5.66; cellular pActivity 5.8)
Clofop: PPARA (biochemical pActivity 4.94)
PD082371: PPARA (biochemical pActivity 5.0); PPARG (biochemical pActivity 7.14)
PD083437: PPARA (biochemical pActivity 5.0); PPARG (biochemical pActivity 7.52)
PD083254: PPARA (biochemical pActivity 5.0); PPARG (biochemical pActivity 7.55)
PD083636: PPARA (biochemical pActivity 5.0); PPARG (biochemical pActivity 7.96)
PD178126: PPARA (biochemical pActivity 5.02); PPARG (biochemical pActivity 6.87; cellular pActivity 7.16)
Pseudobaptigenin: PPARA (biochemical pActivity 5.05; cellular pActivity 5.05); PPARG (biochemical pActivity 4.57; cellular pActivity 4.57); PPARD (cellular pActivity 4.65)
